# positive regulation of alpha-beta T cell differentiation

Organism: Homo sapiens
Source: miEAA, miRPathDB GO Biological process mature

microRNAs (8):
- hsa-miR-34b-5p
- hsa-miR-130a-3p
- hsa-miR-9-5p
- hsa-miR-200b-3p
- hsa-miR-133b
- hsa-miR-133a-5p
- hsa-miR-221-3p
- hsa-miR-200c-3p
